Organism: Homo sapiens
Source: Enrichr library Pfam InterPro Domains
Set type: genes whose proteins contain a domain or belong to a family
Resource: ftp://ftp.ebi.ac.uk/pub/databases/interpro/

Genes (18):
DNAJB2, ANKRD13A, EPN3, USP25, STAM2, ZFAND2B, IPR003903, ANKRD13D, STAM, UIMC1, HGS, EPN1, PARP10, EPN2, PSMD4, ATXN3, RNF166, ANKIB1

Gene set: UIM
